resistance to chemicals: decreased (bathophenanthrolinedisulfonic acid)
Candida albicans SC5314, Candida Genome Database phenotype annotations

Parent terms: is a resistance to chemicals: decreased

Genes whose perturbation gives this phenotype (2):
- CCC2 (Cu(2+)-transporting P-type ATPase): null, homozygous diploid, classical genetics, l PMID:40589096
- FTR1 (high-affinity iron permease): null, homozygous diploid, classical genetics, l PMID:40589096
